GO term: protein farnesyltransferase complex
Species: Schizosaccharomyces pombe
Database: Gene Ontology annotations
Description: A protein complex that possesses protein farnesyltransferase activity.
Identifier: GO:0005965
Parent terms: is a transferase complex; part of cytoplasm
Aspect: cellular component
Evidence codes: IBA biological aspect of ancestor; IEA electronic annotation; IPI physical interaction; ISS sequence or structural similarity; NAS non-traceable author statement

Genes annotated directly (2):
- cpp1 (protein farnesyltransferase beta subunit Cpp1): part of, IPI with cwp1 PMID:10617635; NAS PMID:10617635; IEA; ISS; 1 more
- cwp1 (geranylgeranyltransferase type 1 alpha subunit Cwp1): part of, NAS PMID:10617635; ISS; IBA
